Phenotype: swimming induced paralysis
Species: Caenorhabditis elegans
Database: WormBase phenotype annotations
Description: Animals become paralyzed after a measured amount of time swimming. In C. elegans, more then 80 percent of wild-type animals continue swimming vigorously in liquid even after 30 minutes.
Identifier: WBPhenotype:0002114
Parent terms: is a swimming variant
Child terms with annotated genes: reversion of swimming paralysis (2)

Genes whose perturbation gives this phenotype (18):
- glr-1 (Glutamate receptor 1): (allele) WBPaper00038270
- dop-3 (Dopamine receptor 3): (allele) WBPaper00054601
- rsbp-1 (Abi_C domain-containing protein): (allele) WBPaper00041132
- unc-25 (Glutamate decarboxylase;Glutamate decarboxylase 1): (allele) WBPaper00035944
- daf-10 (Intraflagellar transport protein 122 homolog): (allele) WBPaper00041132
- flp-1 (SQPNFLRF-amide): (allele) WBPaper00041132
- osm-3 (Osmotic avoidance abnormal protein 3): (allele) WBPaper00035944
- egl-4 (cGMP-dependent protein kinase;cGMP-dependent protein kinase egl-4): (allele) WBPaper00035944
- osm-6 (Intraflagellar transport protein 52 C-terminal domain-containing protein): (allele) WBPaper00035944
- tax-6 (Serine/threonine-protein phosphatase 2B catalytic subunit): (allele) WBPaper00035944
- cnb-1 (EF-hand domain-containing protein;Protein phosphatase 2B regulatory subunit cnb-1): (allele) WBPaper00035944
- swip-10 (Metallo-beta-lactamase domain-containing protein 1): (allele) WBPaper00041219
- unc-43 (Calcium/calmodulin-dependent protein kinase II association-domain domain-containing protein;Calcium/calmodulin-dependent protein kinase type II): (allele) WBPaper00041132
- eat-16 (RGS domain-containing protein;Regulator of G-protein signaling 7): (allele) WBPaper00041132
- tsp-17 (Tetraspanin-17): (allele) WBPaper00046082
- dat-1 (Sodium-dependent dopamine transporter): (allele) WBPaper00038270; (allele) WBPaper00041219
- egl-10 (Regulator of G-protein signaling egl-10): (allele) WBPaper00041132
- nmr-1 (LITAF domain-containing protein): (allele) WBPaper00035944
